# Tetralogy of Fallot

Organism: Homo sapiens
Source: Harmonizome dataset CTD Gene-Disease Associations
Set type: disease
Association: gene-disease associations by manual literature curation
Measurement: association by literature curation

OMIM mapping confirmed by DO. [LS]. (Human Disease Ontology, DOID_6419)

Genes (9):
HAND2, TBX1, ZFPM2, FOXH1, JAG1, NKX2-5, GDF1, FOXC2, FOXC1

Link: http://ctdbase.org/detail.go?type=disease&acc=MESH:D013771
